resistance to chemicals: decreased (formamide)
Candida albicans SC5314, Candida Genome Database phenotype annotations

Parent terms: is a resistance to chemicals: decreased

Genes whose perturbation gives this phenotype (5):
- RAD51 (recombinase): null, homozygous diploid, classical genetics PMID:37080389
- SOH1 (Soh1p): null, homozygous diploid, classical genetics PMID:22496666
- TAF14 (TATA-binding protein-associated factor): null, homozygous diploid, classical genetics PMID:32320659
- WSS1: null, homozygous diploid, classical genetics PMID:37080389; reduction of function, homozygous diploid, classical genetics, phenocopies null mutant PMID:37080389
- YAF9 (Yaf9p): reduction of function, homozygous diploid, classical genetics PMID:38376217
